Disease: osteogenesis imperfecta type 6
Species: Mus musculus
Database: Alliance of Genome Resources disease annotations
Description: An osteogenesis imperfecta that has material basis in mutation in the SERPINF1 gene on chromosome 17p13.3.
Identifier: DOID:0110350
Synonyms: OI6; OI, type VI; osteogenesis imperfecta, type VI; SERPINF1-RELATED CONDITION
Parent terms: is a monogenic disease; is a osteogenesis imperfecta
Evidence codes: IEA electronic annotation; TAS traceable author statement

Associated genes (1):
- Serpinf1 (serine (or cysteine) peptidase inhibitor, clade F, member 1): implicated, TAS (Serpinf1<tm1Craw>) PMID:23413146 | implicated via orthology, IEA based on SERPINF1 (Hsa)
